Organism: Xenopus laevis
Source: Gene Ontology annotations
Aspect: molecular function
Evidence codes: IEA electronic annotation

Genes annotated directly (1):
- extl2.L (exostosin-like glycosyltransferase 2 L homeolog): enables, IEA

GO term: alpha-1,4-N-acetylgalactosaminyltransferase activity
Catalysis of the reaction: an N-acetyl-beta-D-galactosaminyl derivative + UDP-N-acetyl-alpha-D-galactosamine = an N-acetyl-alpha-D-galactosaminyl-(1->4)-N-acetyl-beta-D-galactosaminyl derivative + UDP + H+.
Identifier: GO:0035248
Synonyms: alpha-1,4-GalNAc transferase activity
Parent terms: is a acetylgalactosaminyltransferase activity
